Organism: Homo sapiens
Source: Gene Ontology annotations
Aspect: biological process
Evidence codes: TAS traceable author statement

Genes annotated directly (1):
- ADM (adrenomedullin): involved in, TAS PMID:10822232

GO term: positive regulation of progesterone biosynthetic process
Any process that activates or increases the frequency, rate or extent of progesterone biosynthetic process.
Identifier: GO:2000184
Synonyms: positive regulation of progesterone anabolism; positive regulation of progesterone biosynthesis; positive regulation of progesterone formation; positive regulation of progesterone synthesis
Parent terms: is a positive regulation of steroid biosynthetic process; is a positive regulation of hormone biosynthetic process; is a positive regulation of small molecule metabolic process; is a regulation of progesterone biosynthetic process
Regulates: positively regulates progesterone biosynthetic process
